Organism: Homo sapiens
Source: miEAA, miRPathDB Reactome mature

microRNAs (9):
hsa-miR-100-5p, hsa-miR-186-5p, hsa-miR-324-5p, hsa-miR-331-3p, hsa-miR-488-3p, hsa-miR-615-3p, hsa-miR-651-3p, hsa-miR-653-5p, hsa-miR-92a-3p

microRNA set: Hh mutants abrogate ligand secretion
